Organism: Drosophila melanogaster
Source: Gene Ontology annotations
Aspect: cellular component
Evidence codes: IBA biological aspect of ancestor; IDA direct assay; IEA electronic annotation

Genes annotated directly (1):
- Hmt-1 (Heavy metal tolerance factor 1): is active in, IBA | located in, IDA PMID:19001374

Genes annotated directly: is active in, IBA (15):
acs, CG13384, CG16700, CG32079, CG32081, CG43693, CG4991, CG7888, CG8785, lt, Nprl2, path, polyph, Wdr24, Wdr59

Genes annotated directly: located in, IEA (8):
CG10413, Lamtor2, MRP, Tango5, Vha16-2, Vha16-3, Vha16-4, Vha16-5

Further genes annotated to more specific terms (119):
Arl8 Atg12 Atg16 Atg8a Atg8b ATP6AP2 BHD Blos1 Blos2 BORCS5 BORCS6 BORCS7 car CG10681 CG11269 CG1161 CG12012 CG12194 CG12645 CG1265 CG13510 CG13511 CG13516 CG13559 CG13784
CG14671 CG14767 CG30196 CG30269 CG30273 CG32225 CG32280 CG32590 CG4080 CG4250 CG42565 CG42566 CG42638 CG5608 CG6707 CG7523 CG9592 ClC-b Cln3 Cln7 comm Ctns dor dsb ema
fab1 FIG4 Hgsnat HPS4 Iml1 Lamp1 Lamtor1 Lamtor3 Lamtor4 Lamtor5 Lrrk MFS9 mrva Npc1a pHCl-2 Pi3K59F Rab2 Rab3-GAP Rab30 Rab39 Rab7 RagC-D Recs1 Rilpl RNASEK
Sec13 Sk2 Snapin spin Svip sw Syx17 Syx1A TBC1d7 TER94 Tmem63 Trpml tty Vamp7 Vha100-1 Vha100-2 Vha100-3 Vha100-4 Vha100-5 Vha13 Vha14-1 Vha16-1 Vha26 Vha36-1 Vha44
Vha55 Vha68-1 Vha68-2 Vha68-3 VhaAC39-1 VhaAC39-2 VhaAC45 VhaM9.7-a VhaM9.7-b VhaM9.7-c VhaM9.7-d VhaPPA1-1 VhaPPA1-2 VhaSFD Vps11 Vps16A Vps16B Vps39 Ykt6

GO term: vacuolar membrane
The lipid bilayer surrounding the vacuole and separating its contents from the cytoplasm of the cell.
Identifier: GO:0005774
Parent terms: is a bounding membrane of organelle; part of vacuole
Child terms with annotated genes: autophagosome membrane (13); vacuolar proton-transporting V-type ATPase complex (34); PAS complex (3); Ragulator complex (5); lytic vacuole membrane (84); vacuolar HOPS complex (1)
